Organism: Homo sapiens
Source: MSigDB 2026.2.Hs, GO biological process

Members (19):
- SOX4 (SRY-box transcription factor 4)
- CD247 (CD247 molecule)
- ITK (IL2 inducible T cell kinase)
- TCF7 (transcription factor 7)
- JAG2 (jagged canonical Notch ligand 2)
- TRDC (T cell receptor delta constant)
- CD3G (CD3 gamma subunit of T-cell receptor complex)
- LEF1 (lymphoid enhancer binding factor 1)
- MICA (MHC class I polypeptide-related sequence A)
- SCART1 (scavenger receptor family member expressed on T cells 1)
- SOX13 (SRY-box transcription factor 13)
- CXADR (CXADR cell adhesion molecule)
- CD3E (CD3 epsilon subunit of T-cell receptor complex)
- NCKAP1L (NCK associated protein 1 like)
- MICB (MHC class I polypeptide-related sequence B)
- NOD2 (nucleotide binding oligomerization domain containing 2)
- KLRC1 (killer cell lectin like receptor C1)
- JAML (junction adhesion molecule like)
- TRGC1 (T cell receptor gamma constant 1)

Set: GOBP_GAMMA_DELTA_T_CELL_ACTIVATION
gamma-delta T cell activation
Exact source: GO:0046629
